Disease: autosomal recessive disease
Species: Caenorhabditis elegans
Database: Alliance of Genome Resources disease annotations
Description: An autosomal genetic disease that is characterized by the presence of two mutated copies of the gene, both of which must be present in order for the disease or trait to develop.
Identifier: DOID:0050737
Parent terms: is a autosomal genetic disease
Child terms with annotated genes: bradyopsia (1); xeroderma pigmentosum (11); Usher syndrome (7); Gitelman syndrome (4); Antley-Bixler syndrome with disordered steroidogenesis (1); Donohue syndrome (1); adult spinal muscular atrophy (1); intermediate spinal muscular atrophy (1); Charcot-Marie-Tooth disease type 3 (3); congenital adrenal insufficiency (1); proteasome-associated autoinflammatory syndrome 1 (1); Ullrich congenital muscular dystrophy (3); Walker-Warburg syndrome (18); autosomal recessive nonsyndromic deafness (57); Seckel syndrome (7); Senior-Loken syndrome (5); cranioectodermal dysplasia (6); glycogen storage disease XV (2); congenital generalized lipodystrophy (8); muscular dystrophy-dystroglycanopathy type B1 (17); acheiropody (1); acrocapitofemoral dysplasia (9); oculocutaneous albinism (27); Bjornstad syndrome (1); Athabaskan brainstem dysgenesis syndrome (1); Bowen-Conradi syndrome (1); 3-methylcrotonyl-CoA carboxylase deficiency (2); ARC syndrome (2); choreaacanthocytosis (1); hydrolethalus syndrome (1); peroxisomal acyl-CoA oxidase deficiency (6); Ehlers-Danlos syndrome spondylodysplastic type 2 (1); Kahrizi syndrome (1); spondyloepimetaphyseal dysplasia, Pakistani type (1); temtamy preaxial brachydactyly syndrome (1); urofacial syndrome (1); Perrault syndrome (8); infantile cerebellar-retinal degeneration (1); Troyer syndrome (1); spastic ataxia 2 (1); spastic ataxia 4 (1); spastic ataxia 5 (1); autosomal recessive cerebellar ataxia (53); congenital dyserythropoietic anemia type IIIb (1); congenital nonspherocytic hemolytic anemia 3 (1); congenital nonspherocytic hemolytic anemia 4 (1); congenital nonspherocytic hemolytic anemia 5 (2); congenital nonspherocytic hemolytic anemia 8 (1); visceral heterotaxy 7 (1); infantile-onset myofibrillar myopathy 12 with cardiomyopathy (2); congenital disorder of glycosylation type IIbb (1); congenital disorder of glycosylation type IIt (1); congenital disorder of glycosylation type IIv (1); congenital disorder of glycosylation type IIy (1); immunodeficiency 113 (2); autosomal recessive Segawa syndrome (1); Meier-Gorlin syndrome 9 (1); Meier-Gorlin syndrome 10 (1); developmental and epileptic encephalopathy 111 (1); developmental and epileptic encephalopathy 115 (1)
Further genes annotated only to more specific terms: 1762
Evidence codes: IEA electronic annotation

Associated genes (7):
- ape-1 (Apoptotic enhancer 1 protein): implicated via orthology, IEA based on Ppp1r13l (Mmu)
- paic-1 (Phosphoribosylaminoimidazole-succinocarboxamide synthase): implicated via orthology, IEA based on PAICS (Hsa)
- sulp-5 (STAS domain-containing protein): implicated via orthology, IEA based on SLC26A1 (Hsa)
- sulp-4 (STAS domain-containing protein): implicated via orthology, IEA based on SLC26A1 (Hsa)
- capg-2 (CAP-G condensin subunit): implicated via orthology, IEA based on ncapg2 (Dre)
- sulp-2 (STAS domain-containing protein): implicated via orthology, IEA based on SLC26A1 (Hsa)
- sulp-3 (Sulfate permease family protein 3): implicated via orthology, IEA based on SLC26A1 (Hsa)
